# hsa-miR-4271

Organism: Homo sapiens
Source: Harmonizome dataset TargetScan Predicted Conserved microRNA Targets
Set type: microRNA
Association: target gene-microRNA associations predicted using conserved miRNA seed sequences
Measurement: association by computational motif search

Genes (268):
UNC119B, PLCH1, CDON, ELK1, SPAG7, FADS2, DNAJA2, CORO2B, UBE2R2, FCER1G, PHACTR1, JOSD1, CXCR3, NRAS, RPRD2, HOXB9, ARL6IP4, PIK3R3, CSNK1G1, ARAP1, BCL6B, SLC7A14, MKLN1, RHOC, KAT7,
STMN2, DDHD2, NUMA1, ATXN7L3, BCAS3, ARHGEF2, ZMYM3, NKX3-1, DNAJB12, SH3BP5L, TET3, TMEM127, DMWD, BORCS6, KCNK3, PEX10, THRA, RPS6KA1, MAP1A, MYO1E, GDI1, PGAP2, FXR2, MECR, TIMP3,
CRTAP, GNL1, SVEP1, PADI2, KIF1C, ZC3H12A, CELSR2, RBM14, NCDN, MBD6, CELF3, CCDC178, FAM216B, CA7, SHC1, PI4KB, RPH3A, TCF7, OSBPL7, ABCC10, CHD3, HDGF, SASH3, UVRAG, TCEANC2,
AK2, MAB21L3, TSKU, XPO7, CNTN2, U2AF2, RELL2, UBE2D2, HOXC8, ARHGEF11, NKX6-3, SLC22A8, USF2, HMGXB3, PHF23, SCUBE2, SYN1, EGR3, VAMP1, PARM1, FUS, SCRT1, AGFG2, EFNA3, CRTC2,
CNOT2, MSI1, FOXJ1, SLC4A1, ANKRD52, SMARCD1, SRGAP2, SLC22A5, U2SURP, GPRIN1, CAMTA1, VWA1, MICOS10, DMTN, CADM4, PLEC, DSTYK, SAMD4B, NOVA1, RASL10B, TMEM164, RAB11FIP5, SEMA7A, TIRAP, G3BP2,
HCCS, FBXW7, ABCF3, DTNB, TK1, MBD2, ELAVL2, CLTCL1, STX17, PDK2, USF1, KMT5A, POU3F1, BEGAIN, HM13, TAOK3, CACNA1E, ZNRF1, RAB3A, ARRB2, CALN1, TSC1, MAPKBP1, PTPRU, PDLIM2,
SIN3A, PIK3R2, PSTPIP2, IGF2BP1, MRPL52, ATOH8, ASIC1, S1PR2, RTN3, PALD1, CELF6, MOCS1, DCAF5, HOMEZ, PEX5, LSM11, PPP1R12C, ORMDL3, APH1A, SRSF1, KDM5C, EFNA5, TLX3, HTR3A, POMT2,
CUL3, ANKRD17, PDGFB, CSMD2, MEGF8, SYPL2, DTX3, CIC, GABRE, YTHDC1, PRCD, MYLK2, RPTOR, OPA3, NFIX, PDGFRB, NXPE3, GAREM2, ZNF24, ZNF385A, ZNF609, NPAS4, BAHCC1, STK4, STX1B,
EFNB1, USP12, USP13, MARK4, CASKIN1, SMG5, INO80D, ADAM19, SARM1, IER2, MMP2, OLIG1, PRDM12, ATF7, SERPINE1, KLHDC3, CSRNP2, TBX6, CCER1, ATP1B2, CYB561D1, SCRT2, DLGAP3, KCTD21, KMT2D,
WASF2, ATRN, STK40, MARK2, ARHGEF12, GPAT4, GDF11, BBC3, SYT7, GRIN1, HIPK2, BCL2L15, TXLNA, TANC2, TUB, RRP15, IMPDH1, RFWD3, ANKRD40, SYNCRIP, LPP, C1orf116, COL4A4, ONECUT2, PEG3,
HIF1AN, CHTF8, HNRNPU, SIAH3, FLT1, KPNA4, CBX5, PKP1, PIP4K2B, SLC12A5, SLC39A9, BAZ2A, BNC2, SH3PXD2B, MCTS1, TPCN1, MEX3A, SETD7

Link: http://www.targetscan.org/cgi-bin/targetscan/vert_70/targetscan.cgi?mirg=hsa-miR-4271
